Transcription factor: ZNF665 (zinc finger protein 665)
Species: Homo sapiens
Database: ChEA3 tissue library, innate immunity
Content: genes co-expressed with the factor in samples of this tissue

Co-expressed genes (300):
RP11-111M22.2, GCNT3, TCF23, PLPP2, SACK1F, MYCBPAP, LRRC74B, ZNF829, PCDHB1, TRIM73, FAM221A, TSPAN10, CFAP97D1, KIR3DX1, MCF2L2, SPINK9, CFAP221, C2orf81, DNAH2, CA5A, PKD1L2, RP11-307A17.2, NOS1, KIF6, HYKK,
PDE11A, EFCAB12, NPFFR1, YWHAQP5, ZBTB8B, CHST6, SLC9A4, ANKS4B, SPIRE2, ZNF426, MYO15A, DEPDC4, NEK5, LYPD5, PGBD4, OR7D2, PGM5P2, CYP3A5, SAG, PRSS27, LRRC2, MYLK3, FBXL18, MOG, SCRG1,
AARD, HERC2P8, C6orf132, ZNF442, PLA2R1, MRPS17P1, CLDN4, ZNF716, RHD, EFCAB6, CFAP74, HERC2P5, ZNF891, ZNF383, EML6, MGAT4C, PPP1R13L, C8orf34, POLN, USHBP1, WDR31, GPLD1, OPRD1, TYRO3, CATSPERG,
ZBTB8A, GSTO2, NUGGC, EFCAB11, RPS6KA5, ELAPOR1, CTD-2554C21.2, TRIML2, KLRD1, GALR1, RP5-994D16.11, CYB5R5, RP11-15G8.1, HTN1, MANSC1, SPP2, NANOG, GYG2P1, AL023875.1, ADGRD2, FAM153CP, WFDC1, EFCAB5, RBFOX3, KCNJ6,
CYP4F8, ETFBKMT, TOGARAM2, PNLIPRP1, SPATA6L, ZNF774, CTC-281F24.3, CFAP92, ZNF835, ZNF850, PDE4C, CRPPA, RASEF, DAND5, ALG14, TRIM72, STMND1, HNRNPA1P54, SLC26A8, CYP1A2, KCNV1, KLK2, DNAJC22, GTF2IRD2, WTIP,
HSD17B2, C2CD3, MMS22L, SLC15A1, STPG1, ZNF99, SEC14L6, C4orf36, ZC3H8, EPPIN, GDPGP1, AGBL4, AC073065.3, ONECUT3, LIPH, ADRA1A, INMT, CNKSR3, PDE6A, SLC1A6, DMAC2L, ZNF527, KLK11, ZIK1P1, CCNB3P1,
GEMIN6, TRPM6, CRX, LMOD3, RP5-1000K24.2, CHST12, STAP2, METTL8, RNFT2, SIM2, POTEC, PLXDC1, FGF13, SYT12, TMPRSS4, IGSF9, PCDHGA8, PPIAL4G, RP11-44D5.1, CCDC169, ZNF793, ZNF483, WDR93, ADGRF1, FUT1,
RAD54L2, FAM228B, ACSL6, RAD51D, METTL21A, FAM227A, RP11-749H20.3, ABO, AC156455.2, GNRHR2, MEIOC, ZYG11A, IYD, GLB1L3, TFAP4, ZNF493, ZNF19, KCNA7, HLA-V, ZNF26, GRM6, CTC-543D15.1, C4BPB, CYP27C1, KCNE4,
AC008132.13, KCNH5, EFCAB3, AC073333.1, CDKL5, POU2AF1, TRMT9B, CFAP107, RP11-566K19.12, CCDC122, BTNL9, CFAP69, ZNF280B, FBXO48, VSTM4, IQANK1, ASB3, MINAR2, RBM22P2, MAB21L3, PRR19, PROM2, SLC52A1, ATP1A4, ACSBG1,
TSSC2, GRAMD4P3, RP11-154D6.2, GSDMB, ATAD3C, MROH7, SCLY, MOBP, MTFMT, IRAK1BP1, TMEM213, REXO1L1P, RASSF6, SERPINA10, EYS, TMEM40, HOXB13, CMB9-22P13.1, RP11-93O17.2, ZNF556, MARVELD2, GJD2, TMEM212, MTO1, ZNF70,
RPL21P135, ASPA, MARVELD3, FAM107A, CIBAR1P2, FUT2, AP002962.1, RSPH10B, PLIN5, PTGES3L, SLC35G5, ABHD1, OLA1P2, FSD2, AC009060.1, SHROOM4, ATP10B, RP5-1198O20.5, TNR, GABPB2, SLC2A11, RAD52, RIMS2, KLC3, LRRC74BNL,
C15orf40, TTLL5, AC008686.1, CA5B, BCL2L15, AP4S1, CTD-2521M24.4, GOLGA6L22, DENND2C, FBXO15, CTD-2026D20.3, PDZD7, ADAMTSL3, RP11-583F2.1, CTRC, PATJ, C6orf141, ZNF321P, AC008914.1, SLC4A5, ZNF490, PDE10A, SCN2B, SLC27A5, C12orf60
